abnormal circulating chloride level
Mus musculus (genes given as human orthologs), Harmonizome dataset MPO Gene-Phenotype Associations

aberrant concentration of chlorine salts in the circulation (Mammalian Phenotype Ontology, MP_0003018)

Link: http://www.informatics.jax.org/searches/Phat.cgi?id=MP:0003018
Set type: phenotype
Association: gene-phenotype associations from phenotyping studies of knockout mice
Measurement: association by various assays depending on phenotype

Genes (47):
- ACSBG2 (acyl-CoA synthetase bubblegum family member 2)
- ADGRB1 (adhesion G protein-coupled receptor B1)
- ALDH16A1 (aldehyde dehydrogenase 16 family member A1)
- ATP6V0A4 (ATPase H+ transporting V0 subunit a4)
- AVPR2 (arginine vasopressin receptor 2)
- BBS5 (Bardet-Biedl syndrome 5)
- BSND (barttin CLCNK type accessory subunit beta)
- C1orf198 (chromosome 1 open reading frame 198)
- CBX6 (chromobox 6)
- CUL7 (cullin 7)
- CYP11B1 (cytochrome P450 family 11 subfamily B member 1)
- DBN1 (drebrin 1)
- DDOST (dolichyl-diphosphooligosaccharide--protein glycosyltransferase non-catalytic subunit)
- DNAJC19 (DnaJ heat shock protein family (Hsp40) member C19)
- DNASE2B (deoxyribonuclease 2 beta)
- DUSP4 (dual specificity phosphatase 4)
- ELMOD1 (ELMO domain containing 1)
- FARSA (phenylalanyl-tRNA synthetase subunit alpha)
- FHL1 (four and a half LIM domains 1)
- GAR1 (GAR1 ribonucleoprotein)
- GHR (growth hormone receptor)
- GIMAP6 (GTPase, IMAP family member 6)
- HSD11B2 (hydroxysteroid 11-beta dehydrogenase 2)
- IFT20 (intraflagellar transport 20)
- KCNJ16 (potassium inwardly rectifying channel subfamily J member 16)
- LOC102723475 (potassium voltage-gated channel subfamily E regulatory subunit 1B)
- MC2R (melanocortin 2 receptor)
- MTA1 (metastasis associated 1)
- MYO6 (myosin VI)
- MYSM1 (Myb like, SWIRM and MPN domains 1)
- OXGR1 (oxoglutarate receptor 1)
- RNASE10 (ribonuclease A family member 10 (inactive))
- SCNN1B (sodium channel epithelial 1 subunit beta)
- SERF1A (small EDRK-rich factor 1A)
- SETMAR (SET and mariner transposase domain methyltransferase)
- SIRT2 (sirtuin 2)
- SLC12A1 (solute carrier family 12 member 1)
- SLC26A3 (solute carrier family 26 member 3)
- SLC4A1 (solute carrier family 4 member 1 (Diego blood group))
- SLC5A2 (solute carrier family 5 member 2)
- SLCO1B3 (solute carrier organic anion transporter family member 1B3)
- SMYD2 (SET and MYND domain containing 2)
- STARD8 (StAR related lipid transfer domain containing 8)
- USH1C (USH1 protein network component harmonin)
- WNK4 (WNK lysine deficient protein kinase 4)
- WWOX (WW domain containing oxidoreductase)
- XYLB (xylulokinase)
